# TG(22:5(4Z,7Z,10Z,13Z,16Z)/18:4(6Z,9Z,12Z,15Z)/20:5(5Z,8Z,11Z,14Z,17Z))

Organism: Homo sapiens
Source: Harmonizome dataset HMDB Metabolites of Enzymes
Set type: metabolite
Association: protein-metabolite associations by manual literature curation
Measurement: association by literature curation

Genes (34):
APOA1 APOA4 APOA5 APOB APOC3 APOE CD36 CEL CES1 CETP CPT1A CPT1B CPT2 DGAT1 DGAT2 LIPA LIPC LIPE LIPF LIPG LPL MGLL MOGAT1 MOGAT2 MOGAT3
MTTP P4HB PLB1 PNLIP PNLIPRP1 PNLIPRP2 PNPLA3 PNPLA4 SLC27A1

Link: http://www.hmdb.ca/metabolites/HMDB55105
